Gene set: Enlarged parietal foramina ORPHA:60015
Species: Homo sapiens
Database: Enrichr library Orphanet Augmented 2021
Set type: genes associated with a disease
Resource: http://www.orphadata.org/

Genes (102):
PITX2 EN1 GSC P3H4 TEAD1 NXN TJP1 TEAD4 GULP1 HOXA11 ALX4 PACSIN3 TPBG AMOTL2 NTF4 PHKA1 ADRA2C FAT1 CGB7 SIX4 TBX2 CDR2L TBX3 DLX3 LARP6
KIF7 LMX1B HOXA13 FKBP10 HOXC9 FOXC1 SYDE1 VAX2 CAP2 C1QL4 TFAP2A LYPD6 CYP26B1 ZIC2 SERTAD4 GPC1 PTPN21 GNG12 ARHGAP39 FOXF2 MID1 FZD7 IRX3 CPZ NR2F2
GLI2 RHBDF1 DLX2 ENAH DLX1 FOXD1 HSPA12A TBC1D16 HOXC8 TFAP2C PTGFRN AJUBA HOXC13 DLG5 MPP3 NCKAP1 EEF1A2 PLCD3 LAPTM4B HOXC11 SAMD11 CHST3 STC2 KAZALD1 TENM3
TEAD3 GBX2 TBX18 PPIC EN2 ANTXR1 HOXC6 HOXD13 RBFOX2 MSX2 HOXC10 SIX1 IRX5 CD276 HOXC5 SMAD6 MPP2 PTPRU KIRREL1 MEIS3 GPX8 ADAMTS15 TWIST1 POPDC3 YAP1
TEAD2 PFN2
